# RP11-10C24.2

Organism: Homo sapiens
Source: miEAA, NPInter precursor

microRNAs (2):
hsa-mir-148a, hsa-mir-148b
